substance dependence
Homo sapiens, Harmonizome dataset GWASdb SNP-Disease Associations

A substance-related disorder that involves the continued use of alcohol or other drugs despite despite problems related to use of the substance. (Human Disease Ontology, DOID_9973)

Link: http://jjwanglab.org/gwasdb/gwasdb2/gwasdb2/go_trait/DOID:9973
Set type: disease
Association: gene-disease associations by manual GWAS curation
Measurement: genetic association by data aggregation from genome-wide association and other genetic association studies

Genes (1517):
HECTD4, ALDH2, CCDC63, CHRNA3, CHRNA5, HYKK, SGCD, CHRNB4, FTO, IREB2, PKNOX2, TF, PSMA4, ADAMTS7, BRAP, HFE, GRID2, CSMD1, SRPRB, SERPINA9, ULK4, CDH13, RBM47, FAM135B, STON2,
CSRNP3, TSPAN9, MYL2, ABCC4, SLC6A5, LYPD6B, ASIC2, SMYD3, LAMA2, SLC6A11, FLRT2, TMEM9, AACS, CLSTN2, DNM3, SYNE1, TEX41, TENM2, DSCAM, ASTN2, PDLIM5, PCSK5, ADH1B, ADPGK, NOTCH4,
RAB6B, MACROD2, TSHZ2, RGL1, USP24, CFAP61, ASB1, CLIC5, TRHDE, MINAR1, CDYL2, NRXN3, KCNIP1, KDM4C, LHFPL3, PTPRD, PCSK9, EYA1, GRIP1, SLC22A10, RBFOX1, IRF2, GABRA5, ARHGEF26, GRB10,
FAM13A, SORBS1, POU5F1, ADNP, GUCY1B1, MYLK, OAS3, CUX2, SPON1, ARHGAP10, UNC79, LPP, KCND2, AUTS2, BACH2, LINC00158, CTBP2, NRXN1, PDE1C, GRM3, CRADD, APBB2, KIAA0040, NCAM1, MYOM1,
OR1L6, FLT1, PLEKHG1, MALT1, KRT3, ADD1, CCDC14, LOC646938, JPH1, TMEM132D, ZNF827, FAXC, HIVEP1, TJP1, NEIL2, NTRK2, RAPGEF1, CNTNAP2, MYBL2, WDR64, ENPP6, NCK2, NOX5, GRM8, PRAG1,
CTNND2, PARP2, SDK1, SYNPO2, CACNA2D4, HSP90AA1, MYH14, MTR, MORF4L1, NFASC, LINC00479, RANBP17, MRPS21, LOC339568, NRDC, DNMT3B, PTPRJ, ANK3, FAT1, ENDOD1, SYT6, PARP1, SEMA3E, PLCL1, MAVS,
H3-3A, ATP2A1, GLIS3, ZNF239, SH2B1, RERG, CASC15, ITGA9, CCDC178, MSMB, DDX5, STARD13, TUB, BIRC5, ENPP1, STK32A, LARGE1, CNPY1, IL36RN, SEPTIN9, MOV10L1, ADGRL3, JPH3, USP42, PPP3CB,
DCLRE1A, MALRD1, AGPAT5, FSD1L, LASP1, WIPF3, SLC6A6, TMEM63C, PARD3B, FRMPD2, CACNB2, OLFML1, PSMD9, AIFM3, CPE, FLJ45872, HPSE2, PGM2L1, FYB1, PCDH15, MGAM, CCDC91, RYR3, KLHL2, C1orf167,
SP140L, FHIT, DHX29, ALK, MSI2, NFAT5, TFB2M, GRIA1, CPT1A, NBEA, KCNG2, DLGAP2, NELL1, TPO, TTC39C, TBC1D2B, EHBP1, KCNC2, NCALD, NPTXR, NRP2, CSTPP1, TOX3, CACNA2D3, PRDM12,
AHSA1, ZHX2, MTREX, OPCML, NPAS3, NKAIN2, ATR, DOCK8, MINDY4, PLEKHA7, CACNG2, RIMS2, USH2A, NOS1, ZNF850, ASAP1, UCHL3, PRDM1, EFNA5, KIF6, STK32B, CTNNA3, TNRC6A, AGXT2, KCNQ1,
GALNT2, MASP1, COL23A1, MICAL2, GRIN2A, DLGAP1, RYR2, IRAG2, KCNMA1, ENAH, SIRPG, GCOM1, PDZRN4, PGM1, CSNK1G3, GUCA1C, FLJ46010, GPC5, TNFAIP8, CNTN6, SLC22A5, CSMD3, HECW1, CNGB3, CNTN4,
PDE10A, SRFBP1, MTCH2, LOC728755, SOX5, ESRRG, RAB4B, CTNNA2, MED25, ITIH5, CDH23, PRKCH, POU2F3, MCUB, WWOX, LEMD2, SEMA5A, ITPR2, SSBP3, EGLN2, UST, TOPBP1, GP6, CHRNB3, FREM1,
PARVA, TBXAS1, BDNF, RASGRF2, ST18, FNBP1L, PRKG1, CCBE1, PDE4B, ENOX1, SETD5, SERINC2, RIMBP2, BDNF-AS, RNF217, FAM53B, ADGRE1, LRRK1, RETREG1, GMDS, GABBR2, SLC9A9, GABRG3, TPST2, EVL,
CDKAL1, LRP1B, SCARA3, VWF, DNAH11, FBXL17, ARHGAP15, VIRMA, LOC146513, PBX1, MAGI2, GRM5, WDR11, ATP8A2, CHD7, ERBB4, ZNF385D, BBX, UNC13C, RAB3B, DLG2, DCLK1, KCNB2, GRM7, CHN2,
CACNA2D1, PRKCB, SPMIP3, C15orf32, CSF2RB, CADM1, ABTB2, NPHP4, PPFIBP2, OSBPL1A, LAMA3, GRIK4, ANKS1B, RAP1GAP2, STK33, PRKAG2, THSD7B, KCNC1, NCOR2, CREB5, KCNAB1, SYNE2, NSG1, RET, CA10,
LMO1, MBNL2, SAMD4A, LYZ, MAP3K4, RGS6, PDZD7, SYTL3, CELF2, IYD, FAF1, TMEM108, HRH1, GALNT13, RIC3, ARPP21, ANKRD31, PTP4A2, NPC1, TRPM8, NALCN, FSTL1, FAIM2, LOC283299, PARD3,
CDK1, PPP2R2B, FERMT1, ATP2B2, PCDH9, ZSWIM5, NAA35, CYP2B6, RPH3A, SNRPA, PCNX1, ANKS1A, BHLHE40, LINC00578, FAM186A, RNF43, TLR1, BCKDHB, HEATR1, SEC16B, MYO1E, NEGR1, ZNF597, FCRLA, MUC7,
CYP2A6, CALCR, ST3GAL1, NBAS, C1QL2, MB21D2, NAV2, OLFM3, ZNF93, ADAMTS14, SGCG, GNAS, SLC25A48, CABLES1, ATXN2L, TRPC5, SHC3, SLC1A2, SELE, CAMKK1, ACTN1, PLCG2, HIP1, ERAP1, NDST4,
SEMA6A, ANO6, KCNN3, BDKRB2, BPTF, TBC1D22A, PLCXD3, ADCY3, DCC, ESR1, SLC24A4, AKR1C4, KHDRBS3, KCNJ6, RAD52, EXOC5, FNDC3B, SLC26A4, ARID3A, ANXA13, CYP2B7P, MAPKAP1, ADGRD1, APOLTP, CAST,
CNGA3, CRACR2A, METTL5, SELL, EPHB1, SMOC1, SCGB1D4, CEACAM6, MYL12A, CD86, RDH12, SVOPL, TMEM135, NMRK1, UTP11, CREB1, SYNGR1, CYP4F3, GPR12, ZNF503-AS1, TMPRSS3, ACP3, ARAP3, CCDC150, DOK6,
TTN, TUT4, ANXA11, PBX2, SH3GL3, GOLM2, C14orf132, DCP1B, MYO16, NR3C2, LGR6, ARHGAP44, PHACTR3, LOC150935, TNNT2, SNX29, EHF, SUPT3H, SIMC1, SFMBT2, CEP83, TMEM132C, FLNB, MIR100HG, TBL1XR1,
NTM, MYPN, STEAP3, ELAVL2, FBXO7, ACTN3, ABTB3, MOB3B, JAKMIP1, KLHL29, CCDC85A, PLXNA4, PELP1, LAMC1, XYLT1, VPS13A, KRT76, TSHB, VCAM1, ANO1, LPCAT1, TM4SF1, RPAP2, IL12B, TMEM156,
VAT1, SPG11, LUZP2, GMFG, KCTD16, GLMN, OR10A6, AGBL1, SLC2A14, DOCK2, GPC6, SUFU, LRP8, CSMD2, OSBPL6, ZNF224, SYNPR, KCNQ5, KRT1, LSP1, DDC, LRRTM4, AOAH, PEPD, SNX16,
GRIN2B, C1orf146, EVI5, ELOVL5, FHOD3, TAFA5, ENTPD7, AMMECR1, ENTPD1, LRFN2, TAF11, TRPM7, FAM194C, ZNF623, IFNL1, ZC3H7A, ANO3, ERG, PTK2B, TNXB, FASTKD1, APBA2, KDR, PLA2G4F, DTX1,
CYP4F8, TBC1D32, KIAA1191, CNBD1, CSGALNACT1, GTF2IRD1, PDZD8, SLC8A2, TLN2, CCSER1, SAMD3, KANK1, TPK1, MACO1, TRPC7, GLRA3, MCPH1, AOX1, SLC37A3, SLC8A1, PLXNC1, SHANK2, YAF2, CEMIP, MEIS2,
PLEKHA5, ME3, SIL1, DPF3, RBM20, COLQ, PLCB1, RBM5, MMD, PEX5L, TRIM24, ARHGAP18, CBLL1, SKAP1, REEP1, EGFR, PRKCA, CAMK1D, RNF144A, ZBTB21, OSBPL5, LCLAT1, LOC100422737, UBA6, MSRA,
ZNF592, TRIM9, METTL4, HCN1, CHST3, PMF1, NCAM2, CAT, GRB14, IL2RA, POSTN, CABCOCO1, TEK, TAF1A, TBC1D1, MYRIP, HACD4, STX8, TNN, RORB, TCF7L1, NTF3, SOBP, LHFPL6, GDA,
TMTC4, GAS7, MUC16, KANSL2, TUBGCP3, LOC100505592, IMMP2L, RAB38, SLC2A13, GABRR2, CCNT1, CARD8, RBM6, SCLY, UBE2F-SCLY, GUCY2D, PECR, TXNDC2, ALPK2, ASAP3, BMPER, PIK3C2B, IGF1R, CACHD1, ZNF284,
SLC28A3, ARSG, FARS2, TMEM168, AOX2P, ZNF225, SLC14A2, CGNL1, SAXO1, COX7B2, DIPK1A, TSPAN2, ADAM12, RCAN2, SIK3, PLEKHA8P1, IGF1, ZNF532, DISC1, OXR1, SMAD7, GRIN2C, SAMD4B, NAE1, ASB13,
P2RY2, TDRD5, SULF1, EFEMP1, RPL5, NAP1L4, LGALS2, PPM1H, SYT9, ANO10, EPHA7, SLC43A2, RNF175, KIAA1217, RABGAP1L, GRIK2, INPP4B, LOC100506023, VWA3B, UPP1, AK4, CREG1, FLJ16171, MASTL, CIMIP1,
ZRANB1, CIT, ZNF609, PTPRS, BTBD16, ST3GAL3, KCNK13, CARS1, SEZ6L, LOC100379224, CUTC, BPIFB4, FAM107B, SERPINA7, SLC39A10, PKD1L2, SYK, CPVL, LINC01121, OR51B5, SYCP1, PTPRK, TXNRD1, RUNX2, PRR5L,
ATL2, SYNJ2, NEDD9, NIPA2, CMC1, GALNTL6, RRAS2, C5orf24, ZFAND3, DGKI, EMB, NBEAL1, OFCC1, PPP4R2, ESPNL, RIBC2, WHR1, TOMM20, C1orf21, PATJ, ARRB2, SACS, SLC9A2, CNOT6L, PODXL,
ZFPM2, SS18L1, POLR1B, TTC27, ETV3L, ARL6IP5, PITRM1, COL24A1, HK2, PLBD1, NDFIP1, ABCG1, LOC100132735, GRK5, TUBB, BIN1, TDRD3, SOX6, ZSWIM4, MSH3, SLC1A1, CWC27, LRRC8C, EXOC4, DOCK6,
NEK7, MANF, DCAF1, CDH12, RBM15B, CRYL1, FGD5, DEPTOR, MTMR12, PTPRN2, SYT8, BAG3, GINS4, ZNRF1, POP1, AK5, UBE2F, HS3ST5, PPARG, UBASH3B, AKAP13, TEX26, TMEM244, CDH10, ITGBL1,
SPAG16, FDX1, GLP2R, HDAC5, CPNE5, OPA3, GRK4, FRRS1L, LOC339622, A4GALT, SLC9A8, ABCC13, PCOLCE2, AKAP9, HSF5, DAB2IP, STK40, KLF12, GLRX3, CPM, LINC00470, RSAD2, KLHL28, SGPP1, FLT3,
WFDC1, LAMB4, RUNX1, SKIC2, LRRD1, CHODL, GLI3, KSR1, KCNK18, IMMT, ADIPOR2, RBM18, KIF5A, CCDC93, ARSJ, SYCP2L, CD40LG, PIK3CA, CAPZA1, VTI1A, EBF2, SLCO3A1, SMYD5, LCP1, TTC7B,
PHACTR2, EYS, PCSK2, SLC38A12, COL11A1, PPARGC1B, VAT1L, CDCA7L, IPMK, EML6, KRIT1, TMEM43, RSU1, TTC12, MBOAT1, COL4A1, ACAN, CELSR1, PLA2G4D, OXTR, CCDC148, ATXN2, CASP7, AKR1C3, PIGG,
PRSS46P, BICC1, TMEM45A, STX7, ERC2, INSR, NELFE, ZNF563, PIGB, OR8D1, MTARC2, CAB39, ANKIB1, TTBK2, TCERG1L, GRID1, LOC100505478, CADPS, AP3D1, LGSN, TTC17, RFC5, ABCA12, MYO1H, CCNE1,
ATXN10, COL5A1, CACNA2D2, RPL3L, EHD4, CARD6, OR1Q1, DACH1, PDE4D, MCTP2, CEACAM3, ARL8A, DRC1, RGS12, ADAMTSL1, NCOA5, ARHGEF10L, GRM6, REPS1, PRDM14, SLC44A3, EFHD2, APP, PLB1, FMN2,
MBD6, PPP2R2A, IQGAP2, ABCC1, SRL, MTARC1, DHX37, NYAP2, GRIN3B, OAS2, SLC8A3, MTMR4, GAD1, LAMC2, WWTR1, GABRB2, GCA, KCNH1, PERP, COL13A1, MED4, GRIP2, RAPGEF5, NCR2, RPH3AL,
SEC14L1, TAFA1, CDH20, MAML2, CPQ, PHF3, VWC2L, SLIT1, SGSM1, EPB41L4B, TGFBI, MELK, DGKB, CDK14, CACNA1D, PAX5, GPR137C, SYT2, SHOC2, HS6ST3, ATP8B4, SLF2, LOXHD1, CHRNA7, MICU3,
MGAT5B, PTGES, AP2M1, DMD, MSH4, MAN1A1, ATXN3, SRGAP3, CLBA1, CAMKMT, FGF14, ARVCF, FBXL20, SIRPD, TATDN2, LINC02145, SLC25A27, POLR2L, VPS33B, ELF5, FRMD4A, PHF21A, ZNF786, FNDC8, REPS2,
NDUFA12, MC1R, PDZRN3, MAST4, GATAD1, NRG1, OSBPL10, MAP3K1, CPAMD8, PLD5, HGD, SEMA3A, EEFSEC, ZBTB16, FBL, ANKFY1, FDXR, VPS11, VPS4A, RPTOR, PCCA, SULT6B1, CACNA1C, PDLIM1, FAM117B,
DHRS1, CXADR, PRKN, SLC7A11, TLK1, TNIK, ATG7, THSD7A, ADAMTS18, PXDNL, BTRC, ASPN, CNTLN, MYOM3, LDLRAD3, PHF20L1, MYL7, LRP6, IGF2R, MDFIC, APOLD1, RLF, GRIN2D, LARP7, ARHGEF10,
ZNF462, SHISA9, EYA2, IL6R, APOL5, UTRN, GPR158, MGMT, MFAP5, GP5, PRRC2A, MAD1L1, PRUNE2, TMEM255A, FRY, BCL9, CLASP2, SLC22A11, TEX29, BAG6, SLC22A4, GRAMD2B, PFKP, CDH4, TEAD1,
PROS1, MUCL3, LCE2C, FSTL5, DNAH7, DNAH2, EIF3H, SLFNL1, VWA8, ECHDC3, CRYBG3, GLIS1, CRMP1, EXOC6B, P4HA1, SLC4A10, FMO3, SLC28A1, RALB, NRAP, PEX1, GREB1, LMNTD1, ADAMTS17, CALD1,
PTPRB, PLCL2, CHIA, CLEC4M, SNTG1, ODAD2, LRBA, HS3ST4, CUBN, ADCK1, AQP9, EFCAB10, RAB27A, TRPM3, QRFPR, RNF216, CDCA8, ADGRF5, P2RY6, COX18, LRRN2, FRMD4B, TAFA4, SLC40A1, DYNC1I2,
DNAJB11, LDLRAD4, LRRIQ3, STK31, TDRD6, LOC284395, UBE4B, PDGFRL, OVOS2P, WNK1, SNTB1, ARNT2, PHF2, RPS6KA2, PPP1R1C, SNTG2, LOC100507205, GPR139, ZGRF1, SUSD5, UAP1L1, MYOM2, NOS1AP, TRAPPC9, SMARCB1,
MPP7, CNTNAP4, MCF2L2, GABRB3, KAT2B, ORC5, ARL10, KCNQ3, DCTN2, ETV6, GJB6, TBC1D5, MED1, ECT2L, KLHL11, B3GNT2, DNER, KLF16, AXDND1, FGF1, SCAF4, ZNF415, MBL2, TBC1D8, SMAD9,
PRTFDC1, ANGPT2, CDC25A, DNAH6, ADCY9, NTPCR, ARHGAP24, IGSF21, BRD10, ATRNL1, PFKFB2, CAMK2D, EDIL3, MAPRE2, LINC00189, MLLT3, ACP6, JPH2, PLEKHB1, EBF1, FNTB, SLC52A3, ERGIC1, STXBP5L, FLACC1,
THSD4, TRPC1, CAP1, LINC00547, PDZD2, CELF4, TTLL11, HSPH1, PPT1, MAP4, NLRC5, DENND3, ADGRL2, CPED1, NTNG2, DNAH8, PCAT4, UGP2, DOP1B, CDK12, ZBTB44, SLC12A8, SLC25A44, ZNF521, PTPRF,
SH3PXD2A, BICD2, CXCR5, EFCAB8, ATP2C2, MOXD1, NSMCE2, TSG1, GDAP1, SETD2, WSB1, SAMSN1, LRRC4C, SLC25A37, DNASE1L3, SLC27A2, SLCO1B7, RBM48, PAX7, GATD1, MYO10, HABP2, PRKCE, ABAT, ZHX3,
SCD5, PCP4, ATG14, MAP3K20, POLR1A, IMPACT, ARHGEF18, RAD51, SMYD1, CEP290, LILRA1, XKR4, KRT73, TMEM128, KSR2, TRIM62, MAST2, LINS1, RGS7, CAMTA1, XPO7, DPYSL3, STRN4, ARHGEF3, PIK3CB,
CEMIP2, MDN1, LINGO2, DAB1, GRIA4, MYH10, RELN, DOCK3, NELL2, TBX15, EEF2K, TENM4, PPP2R5C, CHST11, SORCS1, ZFR, DOCK1, HEMK1, PBRM1, ST6GALNAC3, IFT88, ROR2, WASHC4, NEDD1, PRNP,
ADRA1A, TRIM25, LOC643542, EAF2, GRIA3, NPHS2, TRPV4, GALNTL5, SLC45A2, HIVEP2, ZNF292, ADCYAP1R1, ABCB1, ZNF365, EOLA1, ELAVL4, DPP4, HTR7, MKRN2, TYMS, SLC25A13, PRR16, DYRK1A, ZNF804B, ZYG11A,
RREB1, ADH1C, KIF11, NLRP5, RALYL, DYNC2H1, BTBD9, TTLL10, PALLD, ZNF618, CDH6, ITPKB, TAP2, PHLPP1, PSD3, CORO2B, MRAS, LOC100288798, LOC440600, FAM167A, CEP120, KCNK9, PKP4, HPS4, CNOT2,
CEP152, LOC100533997, EXPH5, RASA1, MLYCD, KICS2, PID1, DDAH1, WDR18, SLFN5, AGPAT4, NGF, JAG1, PARN, PLXNB1, CCDC13, SRBD1, MAP1A, TRAK1, RORA, OBSCN, NOD1, MYO9B, BPIFB2, CHRNA10,
SOCS6, RBMS3, HYDIN, CEP104, MON1B, TG, ATPAF1, GPHN, TSNARE1, CELF6, SLC60A1, SDK2, PCNX2, VWC2, PALM2AKAP2, FAM133B, GATA5, MMP15, TGFBR3, SAFB2, UXS1, SLC35F3, HS6ST2, GPR55, CENPC,
VPS54, ITK, MARK4, CENPP, GCNT2, NFATC1, E2F7, NINJ2, TRAK2, CATSPERT, UPP2, ADAM32, GUCY1A2, STARD9, MORC1, PDGFC, ZNF236, LVRN, COL15A1, PRMT7, XPR1, SCMH1, DTNBP1, LOC100507195, SERPINI2,
LTBP1, PPM1B, CHRM2, EPHA5, PDCD6, RPLP2, TRAPPC13, PRDM2, DNAH5, LOC284632, IARS1, ADARB2, SYNDIG1, COPS7B, UNC5B, COL25A1, ZNF460, SLCO1B3, FARP1, ASTN1, POU6F2, TOX, NTRK3, COL26A1, LOC100287477,
AQP7, EPHB2, USP20, FOCAD, SVIL, DMXL2, GTF3C5, ITPRID1, AGAP1, CFB, RPA1, RPL27A, ARRB1, TMEM40, C8B, PTPRG, GRHL2
